# negative regulation of calcium ion import

Organism: Homo sapiens
Source: Gene Ontology annotations
Aspect: biological process
Evidence codes: IDA direct assay; IEA electronic annotation; IMP mutant phenotype; ISS sequence or structural similarity

Any process that decreases the rate, frequency, or extent of the directed movement of calcium ions into a cell or organelle.

Genes annotated directly (7):
- EPPIN (epididymal peptidase inhibitor): involved in, IMP PMID:22075473
- SLN (sarcolipin): involved in, ISS PMID:12032137
- MIR34A (microRNA 34a): involved in, IDA (part of cellular response to hypoxia; occurs in smooth muscle cell of the pulmonary artery) PMID:27302634
- SEMG1 (semenogelin 1): involved in, IDA PMID:22075473
- SLC30A1 (solute carrier family 30 member 1): involved in, ISS; IEA
- PLN (phospholamban): involved in, ISS PMID:12032137
- HES1 (hes family bHLH transcription factor 1): involved in, IEA

Further genes annotated to more specific terms (8):
MIR208B, MIR208A, MIR200C, PPP3CC, PPP3R1, PPP3R2, PPP3CA, PPP3CB

Identifier: GO:0090281
Parent terms: is a negative regulation of calcium ion transport; is a regulation of calcium ion import
Regulates: negatively regulates calcium ion import
Child terms with annotated genes: negative regulation of calcium ion import across plasma membrane (8)
